Organism: Homo sapiens
Source: ChEA3 tissue library, circulatory
Content: genes co-expressed with the factor in samples of this tissue

Co-expressed genes (300):
NFAT5, CTDSPL2, KRABD5, FMR1, ATRX, IL15, MBTD1, MSL2, POU2F1, EMSY, VAMP4, PDS5B, ZNF529, ZNF506, UBXN7, PIAS1, INO80D, ZNF383, PHIP, SSBP2, LATS1, EPM2AIP1, ARIH1, SCAF11, CCP110,
ZBTB44, ZBTB25, ATXN7, USF3, CA5B, ZNF566, QKI, ALG13, PHC3, PIAS2, DNAJB14, SLC35A3, AGO3, FAM221A, RPS6KA5, ZNF8, ZNF493, ZBTB20, TNRC6B, LYRM7, EIF4E3, ZNF791, KLF8, ZNF431, UBN2,
CENPC, RCOR3, DENND6A, ARID1B, CNKSR3, HECA, SUZ12P1, MDM4, SPOPL, ZNF546, PAPOLG, TRIM33, PTEN, TVP23A, ZNF100, ETNK1, ZFYVE16, ZNF708, SAG, USP49, HECTD2, ZNF445, POLK, ZNF224, NIPBL,
KAT2B, REL, WAC, TUT4, KLRD1, CNTLN, NSD3, ZMYM2, NUFIP2, RUFY2, KANSL1L, TMEM106B, ZNF264, RP11-307A17.2, FCHO2, OMG, CCDC30, MOSPD2, TCEANC2, TYW5, PTBP2, TAPT1, ZNF891, PPP1CB, ATAD2B,
POU5F2, FOXN3, RBM26, HLA-DQA1, ASPA, TTC39B, PDE6A, TENT2, TMEM236, GLB1L3, TMEM168, ALG10B, N4BP2, ZNF347, CDKL5, SERPINA10, SCML1, N4BP2L2, ABRAXAS1, C4orf36, FBXL20, NAA16, ZDHHC15, N4BP2L1, HYCC2,
ZNF382, ZNF37BP, ANKRD10, FAM241A, PPM1B, FGFR1OP2, ATF7IP, XRN1, PCDHA4, AAK1, XIAP, ZFP14, KIAA0825, B3GAT1, CD38, ZNF43, C21orf91, RSF1, FOXN2, HELB, THAP5, CREBRF, SCAI, TRMT9B, ZEB2,
MMS22L, PLXDC1, SPATA6L, ZNF626, DDHD1, RC3H1, MKLN1, SYT15, LCORL, CD302, NHLRC2, CTD-2311M21.2, LPP, ATOSA, MRPL42, TDRD3, ARID2, C5AR2, RRN3P1, DMAC2L, SOS1, MIGA1, CPEB3, CATSPER2, HACE1,
MUC20, CREB1, NCOA1, GPR155, KCNV1, GPR83, ZNF680, BRWD1, LRRC57, ZNF611, STXBP4, DHX36, ZNF660, DCAF10, LCLAT1, ASB3, ZNF37A, LRRTM2, SUZ12, GATAD1, GPALPP1, RPS6KB1, KIR3DX1, KMT2C, ARL5B,
CLEC7A, NFIA, CERT1, SFT2D2, RP11-504P24.3, LRRC37BP1, RGMA, LHFPL5, CCDC171, MED13, DGKH, RBAK, RAB21, SMAD4, TET2, MGAT4C, CYB5R5, MBD5, RPAP2, TTBK2, TRAPPC3L, ZNF440, HSPBAP1, DLEU1, ELK4,
EPB41L4A, POC1B, BPTF, RFX3, MINDY2, RBM33, ZNF826P, ELF2, SRGAP3, ZNF844, CYSLTR1, POGZ, SGK3, RP11-153M7.3, ZNF780B, CROCCP3, ACSM2A, ZNF480, SCAND2P, RP11-226E21.4, BLOC1S6, FIGN, ZNRF2, ANKRD20A19P, ZDHHC17,
RORA, ZNF527, STK3, IKZF5, WNT2B, KDM7A, GTF2IRD2, TLK1, SOX5, BAZ2B, RREB1, ARL17B, C2orf81, ADCY2, SPN, ATXN3, DCP2, TRIM13, EYS, ZNF800, PROX1, PGBD4, RP11-455G16.1, RBMS1, NPAT,
EFCAB3, PTAR1, TERF1, SPATA6, WFDC1, CTCFL, ZNF280D, ZKSCAN8, ATP10B, EFCAB6, DBT, MCF2L2, ZNF568, CNTNAP2, TEX9, PFN1P2, CSMD3, BMS1P1, KCNJ13, AFF1, HAPSTR1, SSTR2, CCDC169, HELZ, CREB5

Transcription factor: AEBP2 (AE binding protein 2)
